Relations of Homo sapiens IGHG4 in curated interaction databases, through Pathway Commons

IGHG4 interacts with ALDH2 (IntAct) [PMID 28514442]; IGKC (IntAct) [PMID 1522589]; RAD51AP1 (IntAct) [PMID 28514442]; SNX27 (IntAct) [PMID 28514442]; TF (IntAct) [PMID 27173435].
IGHG4 is in a complex with IGKC (IntAct) [PMID 14681455, 20176268]; IGLC1 (IntAct) [PMID 14681455, 20176268]; IGLC2 (IntAct) [PMID 14681455, 20176268]; IGLC3 (IntAct) [PMID 14681455, 20176268]; IGLC6 (IntAct) [PMID 14681455, 20176268]; IGLC7 (IntAct) [PMID 14681455, 20176268].